protein sulfation (GO:0006477)
Homo sapiens, miEAA, GO Annotations indirect mature

microRNAs (67):
- hsa-miR-1-3p
- hsa-miR-1233-5p
- hsa-miR-1273h-5p
- hsa-miR-1292-5p
- hsa-miR-1296-5p
- hsa-miR-149-3p
- hsa-miR-149-5p
- hsa-miR-154-5p
- hsa-miR-181a-2-3p
- hsa-miR-194-3p
- hsa-miR-204-3p
- hsa-miR-218-5p
- hsa-miR-26b-5p
- hsa-miR-30b-3p
- hsa-miR-3120-3p
- hsa-miR-3145-5p
- hsa-miR-3184-5p
- hsa-miR-335-5p
- hsa-miR-34a-5p
- hsa-miR-34c-5p
- hsa-miR-3606-3p
- hsa-miR-3617-5p
- hsa-miR-3689a-3p
- hsa-miR-3689b-3p
- hsa-miR-3689c
- hsa-miR-3689d
- hsa-miR-369-3p
- hsa-miR-374a-5p
- hsa-miR-374b-5p
- hsa-miR-3978
- hsa-miR-423-5p
- hsa-miR-4471
- hsa-miR-449a
- hsa-miR-449b-5p
- hsa-miR-4646-5p
- hsa-miR-4668-3p
- hsa-miR-4668-5p
- hsa-miR-4688
- hsa-miR-4728-5p
- hsa-miR-486-3p
- hsa-miR-513a-3p
- hsa-miR-513c-3p
- hsa-miR-5193
- hsa-miR-5196-3p
- hsa-miR-539-5p
- hsa-miR-548c-3p
- hsa-miR-5692a
- hsa-miR-5692b
- hsa-miR-5692c
- hsa-miR-5695
- hsa-miR-6134
- hsa-miR-641
- hsa-miR-6509-3p
- hsa-miR-660-3p
- hsa-miR-6743-5p
- hsa-miR-6765-3p
- hsa-miR-6778-5p
- hsa-miR-6779-5p
- hsa-miR-6780a-5p
- hsa-miR-6785-5p
- hsa-miR-6799-5p
- hsa-miR-6851-5p
- hsa-miR-6883-5p
- hsa-miR-7106-5p
- hsa-miR-7151-5p
- hsa-miR-8059
- hsa-miR-98-5p
